Organism: Homo sapiens
Source: Human Protein Atlas (part 1 of 8)

Genes (6428):
- ANAPC13: (potential, p 5.98e-6)
- NSUN7: (potential, p 1.44e-5)
- DYNLT3 (dynein light chain Tctex-type 3): (potential, p 4.30e-8)
- MAP3K14: (potential, p 1.05e-4)
- WBP4: (potential, p 6.30e-6)
- TCAF1: (potential, p 6.56e-6)
- B4GAT1: (potential, p 1.06e-6)
- ZNF470: (validated, p 9.70e-4)
- BPNT1: (potential, p 1.33e-8)
- TMEM38B: (validated, p 7.61e-12)
- DUS2: (potential, p 2.07e-4)
- PXMP4: (potential, p 2.10e-5)
- EIF3H: (potential, p 1.12e-5)
- CYYR1: (validated, p 2.73e-11)
- HNRNPH2: (potential, p 3.37e-6)
- PCDHGA9: (potential, p 7.32e-6)
- UBE2D1: (potential, p 5.38e-4)
- KLHL36: (potential, p 5.89e-11)
- NADK2: (potential, p 1.29e-8)
- RC3H1: (potential, p 7.00e-5)
- RIOK3: (validated, p 1.14e-7)
- PKD2 (polycystin 2, transient receptor potential cation channel): (validated, p 1.63e-7)
- ASNSD1: (validated, p 1.82e-6)
- NECAP1: (validated, p 6.63e-8)
- CMTR2: (potential, p 3.93e-6)
- RPF1: (validated, p 2.78e-5)
- MRPL37: (potential, p 3.80e-4)
- GPATCH3: (potential, p 1.63e-4)
- SZT2: (potential, p 7.30e-6)
- SELE: (potential, p 2.54e-4)
- CTCF: (potential, p 9.67e-8)
- IQSEC2: (potential, p 4.83e-4)
- PMM1 (phosphomannomutase 1): (validated, p 4.12e-7)
- ARL6IP6: (potential, p 2.94e-4)
- N4BP1: (potential, p 1.97e-7)
- NOC2L: (potential, p 5.32e-4)
- IPO8: (potential, p 1.89e-5)
- FRMD4B (FERM domain containing 4B): (validated, p 6.88e-6)
- ACADM: (validated, p 4.28e-13)
- SDR42E1: (potential, p 6.89e-5)
- GSTA2: (validated, p 9.08e-4)
- FCN3: (validated, p 7.23e-6)
- ZNF620: (validated, p 2.38e-4)
- VIPR1 (vasoactive intestinal peptide receptor 1): (validated, p 5.29e-5)
- NOS3: (potential, p 3.84e-6)
- OSBP2: (potential, p 2.57e-5)
- KLHDC10: (potential, p 1.09e-5)
- MDN1: (validated, p 1.89e-5)
- FABP4: (potential, p 8.60e-5)
- CAP2: (potential, p 7.39e-6)
- ANKRD12: (potential, p 7.95e-4)
- PRIMPOL: (potential, p 5.03e-5)
- TTI2: (potential, p 4.02e-6)
- DCP2: (potential, p 5.37e-4)
- RNF13: (potential, p 8.08e-13)
- PPM1F: (potential, p 1.25e-5)
- RAB17 (RAB17, member RAS oncogene family): (validated, p 3.96e-8)
- SMAD7: (potential, p 3.24e-5)
- CDKAL1: (potential, p 2.01e-5)
- TRIM63 (tripartite motif containing 63): (validated, p 8.96e-5)
- SERGEF: (validated, p 5.19e-4)
- TBC1D13: (validated, p 1.34e-7)
- MAGI3: (validated, p 3.99e-7)
- PKP2: (potential, p 1.56e-7)
- ZNF792: (potential, p 8.15e-7)
- EIF3K (eukaryotic translation initiation factor 3 subunit K): (potential, p 2.98e-5)
- HACL1: (potential, p 1.54e-4)
- CHRM3 (cholinergic receptor muscarinic 3): (validated, p 2.76e-8)
- ITGA1: (potential, p 1.59e-4)
- ERCC4: (potential, p 2.94e-4)
- ZNF562 (zinc finger protein 562): (potential, p 2.26e-4)
- ZNF429: (validated, p 2.80e-4)
- NLRC3 (NLR family CARD domain containing 3): (potential, p 1.62e-4)
- ZNF577 (zinc finger protein 577): (validated, p 5.30e-5)
- ZNF207: (potential, p 3.25e-5)
- DCTN5: (potential, p 7.07e-6)
- ERLIN1: (potential, p 2.35e-5)
- RUSF1: (potential, p 1.95e-4)
- PKIG: (validated, p 6.07e-6)
- RDH10: (potential, p 1.65e-5)
- PGK1 (phosphoglycerate kinase 1): (potential, p 3.20e-7)
- TMCC1: (potential, p 1.81e-5)
- TM6SF2: (potential, p 5.03e-6)
- ZNF225: (potential, p 1.38e-4)
- TCEAL1: (potential, p 2.35e-9)
- EDC3: (potential, p 2.59e-4)
- ARL6IP4 (ARF like GTPase 6 interacting protein 4): (potential, p 8.26e-4)
- EPB41: (potential, p 1.69e-4)
- TNS2: (validated, p 7.40e-5)
- TXNRD3: (potential, p 5.54e-4)
- DENND11: (potential, p 1.46e-8)
- DCTN3: (potential, p 2.27e-10)
- DCP1A: (validated, p 8.56e-5)
- C17orf113: (potential, p 2.49e-4)
- GAMT: (potential, p 3.69e-5)
- BEND7: (potential, p 1.13e-4)
- CYP3A7 (cytochrome P450 family 3 subfamily A member 7): (potential, p 4.55e-13)
- NUP133 (nucleoporin 133): (potential, p 2.51e-5)
- ATXN1: (validated, p 1.78e-5)
- RSF1: (potential, p 6.41e-6)
- SLC14A1: (potential, p 2.98e-5)
- ENSG00000256500: (potential, p 2.10e-5)
- TMEM171: (potential, p 2.65e-7)
- AGPAT1: (potential, p 3.14e-4)
- NELFCD: (potential, p 1.12e-7)
- LEAP2: (potential, p 2.97e-5)
- RBPMS: (potential, p 6.28e-4)
- PEX11B: (potential, p 4.94e-5)
- TAOK3: (potential, p 1.35e-5)
- NME5: (potential, p 4.85e-4)
- SLC44A2: (validated, p 3.19e-7)
- AP2B1: (potential, p 3.98e-6)
- TRMU: (potential, p 6.22e-4)
- BAZ1B: (potential, p 1.88e-4)
- NPHP4: (potential, p 3.10e-5)
- SWI5 (SWI5 homologous recombination repair protein): (potential, p 2.22e-4)
- TFAM: (potential, p 7.90e-8)
- PDCL: (validated, p 2.96e-8)
- SATB1: (potential, p 2.31e-4)
- FKBP1A: (potential, p 2.11e-6)
- XPO7: (potential, p 6.93e-6)
- CEP350: (potential, p 1.54e-4)
- CDH16: (potential, p 8.63e-11)
- CDC42BPG: (validated, p 8.05e-7)
- ZC3H15: (potential, p 8.83e-5)
- IREB2 (iron responsive element binding protein 2): (potential, p 3.59e-5)
- CARD6: (potential, p 5.46e-4)
- MTERF1: (potential, p 1.14e-6)
- TNFRSF1B: (potential, p 1.36e-5)
- THUMPD3 (THUMP domain 3 tRNA guanosine methyltransferase): (potential, p 2.22e-5)
- GPAT3 (glycerol-3-phosphate acyltransferase 3): (potential, p 7.21e-9)
- CD59: (potential, p 1.47e-8)
- CACNA1D: (potential, p 1.69e-8)
- FREM2: (potential, p 2.28e-9)
- NFKB1: (validated, p 4.25e-8)
- ZNF76: (potential, p 1.47e-4)
- CDADC1: (potential, p 1.27e-9)
- THEM6 (thioesterase superfamily member 6): (potential, p 3.55e-7)
- YTHDC2: (potential, p 4.25e-5)
- DVL2: (potential, p 4.62e-4)
- PRPF39: (potential, p 9.78e-7)
- EMC3: (potential, p 3.25e-9)
- NRIP2: (validated, p 7.42e-4)
- FAM107B (family with sequence similarity 107 member B): (potential, p 8.38e-5)
- A1CF: (potential, p 2.84e-8)
- UGT8: (potential, p 1.68e-5)
- CDKN2AIP: (validated, p 3.17e-7)
- DERA: (potential, p 1.29e-7)
- ZNF510: (validated, p 1.93e-6)
- HEY1: (validated, p 1.86e-5)
- APEX1: (potential, p 8.71e-6)
- TXNDC16: (validated, p 1.03e-8)
- ADIPOR1: (potential, p 1.83e-5)
- NFE2L2: (potential, p 1.05e-5)
- PLCH1: (potential, p 2.29e-4)
- OVOL1: (validated, p 1.95e-7)
- ING3: (validated, p 1.78e-8)
- PRRC1 (proline rich coiled-coil 1): (potential, p 7.05e-6)
- C1GALT1: (potential, p 3.54e-5)
- ZNF613: (validated, p 9.67e-7)
- ARF3 (ARF GTPase 3): (potential, p 3.07e-5)
- MTO1 (mitochondrial tRNA translation optimization 1): (potential, p 2.09e-7)
- MANEA: (potential, p 9.81e-6)
- TMEM230: (potential, p 4.78e-4)
- GIMAP1 (GTPase, IMAP family member 1): (potential, p 1.61e-6)
- UBXN6: (potential, p 6.52e-7)
- FAM8A1: (validated, p 2.70e-7)
- RHOU: (validated, p 3.22e-8)
- TEAD1: (potential, p 1.03e-5)
- FAM47E: (validated, p 8.94e-10)
- APLN: (potential, p 8.63e-4)
- GALNT4: (potential, p 4.58e-8)
- DISP1: (validated, p 8.23e-8)
- LRCH1: (validated, p 3.44e-6)
- NDFIP2 (Nedd4 family interacting protein 2): (potential, p 1.73e-11)
- ENSG00000255639: (potential, p 2.18e-7)
- ARL8B (ARF like GTPase 8B): (potential, p 4.03e-6)
- DOCK7: (potential, p 1.10e-6)
- NAPA: (potential, p 3.61e-6)
- IPO11: (validated, p 2.54e-7)
- MOB3C: (potential, p 2.38e-4)
- PPIL1: (potential, p 5.03e-5)
- FOXRED1 (FAD dependent oxidoreductase domain containing 1): (potential, p 6.61e-6)
- WARS2: (validated, p 3.80e-9)
- EEF1G: (potential, p 9.67e-4)
- FGD4: (potential, p 1.16e-4)
- NUMA1: (potential, p 1.59e-8)
- ATP6V1B2: (potential, p 1.29e-7)
- N4BP2L1: (validated, p 3.39e-4)
- ZMYM6: (potential, p 6.01e-6)
- RHOB: (validated, p 1.95e-10)
- ASB7: (validated, p 9.05e-8)
- SH3YL1: (validated, p 1.03e-9)
- FASTKD3: (potential, p 2.52e-5)
- ARPC1A: (potential, p 1.25e-4)
- RPL31: (potential, p 3.97e-4)
- GMPR2 (guanosine monophosphate reductase 2): (potential, p 4.95e-7)
- CYFIP2: (potential, p 2.81e-13)
- BCL2L2: (potential, p 4.48e-6)
- PCMT1 (protein-L-isoaspartate (D-aspartate) O-methyltransferase): (potential, p 2.67e-6)
- GRWD1: (potential, p 1.07e-6)
- BMPR2 (bone morphogenetic protein receptor type 2): (validated, p 4.24e-6)
- KLHL32: (validated, p 9.97e-7)
- RAI2 (retinoic acid induced 2): (potential, p 1.20e-8)
- DMGDH: (validated, p 1.10e-10)
- RASGRP3: (validated, p 4.91e-9)
- TMEM170A: (potential, p 3.70e-6)
- PRR15L: (potential, p 2.11e-5)
- RIPK4: (potential, p 4.26e-6)
- HACE1: (potential, p 9.62e-8)
- RHOBTB2: (validated, p 7.98e-7)
- CYB5D1: (validated, p 1.24e-6)
- BMP2: (potential, p 1.77e-6)
- ZDHHC3: (potential, p 4.02e-6)
- CDKN2B: (validated, p 9.92e-7)
- TBC1D14: (potential, p 2.27e-6)
- RILPL2: (potential, p 1.20e-7)
- ZSCAN5A: (potential, p 1.09e-6)
- CYP17A1: (potential, p 5.84e-5)
- EPCAM: (potential, p 3.91e-4)
- MYO5B: (potential, p 2.87e-7)
- AGPAT5: (potential, p 2.18e-4)
- ABHD2: (validated, p 1.47e-6)
- FAM217B: (potential, p 8.36e-4)
- HSF2: (potential, p 5.97e-4)
- TMED1: (potential, p 3.09e-6)
- RREB1: (potential, p 3.79e-6)
- ACADVL: (potential, p 7.42e-8)
- ATP11A (ATPase phospholipid transporting 11A): (validated, p 1.81e-10)
- KCTD12: (potential, p 5.53e-6)
- NUDCD2: (potential, p 5.47e-6)
- RAPGEF6 (Rap guanine nucleotide exchange factor 6): (potential, p 1.34e-6)
- EMSY: (validated, p 9.45e-4)
- PEG10: (potential, p 6.80e-4)
- STAMBP: (potential, p 7.87e-6)
- KLF15: (potential, p 4.82e-7)
- LRRC47: (potential, p 4.42e-6)
- IST1: (potential, p 2.98e-8)
- WWC1 (WW and C2 domain containing 1): (potential, p 4.04e-5)
- TEX2 (testis expressed 2): (potential, p 8.94e-8)
- MTDH: (potential, p 4.51e-5)
- ALDH6A1: (validated, p 6.38e-11)
- RASAL2: (potential, p 8.87e-6)
- CACHD1: (potential, p 1.49e-5)
- ZC3H13: (validated, p 1.47e-6)
- BOK: (potential, p 2.55e-6)
- TMEM14C: (validated, p 1.39e-6)
- SPMIP4: (validated, p 9.17e-5)
- DLD: (potential, p 1.06e-8)
- TSPAN7: (validated, p 2.08e-11)
- FCF1: (potential, p 6.26e-6)
- SEPHS2: (potential, p 1.69e-9)
- PPP6C: (potential, p 5.81e-8)
- PDGFD: (validated, p 4.90e-12)
- SPRED1: (potential, p 5.70e-5)
- ECHDC3: (potential, p 5.56e-9)
- WDFY1: (potential, p 8.50e-5)
- TRAPPC6B: (potential, p 1.42e-4)
- PRORP: (potential, p 4.77e-10)
- RUNDC1: (potential, p 1.01e-4)
- ETFBKMT: (potential, p 2.01e-5)
- CNDP2: (potential, p 1.21e-8)
- EBAG9: (potential, p 1.70e-8)
- SNRNP48: (potential, p 1.26e-4)
- NAGLU: (potential, p 1.08e-4)
- DDO: (potential, p 1.56e-8)
- CHKB: (potential, p 6.02e-8)
- ATP10D (ATPase phospholipid transporting 10D (putative)): (validated, p 1.32e-8)
- FANCC: (validated, p 7.08e-7)
- DDR1: (potential, p 3.80e-6)
- FYCO1: (potential, p 3.68e-7)
- H4C15: (potential, p 2.18e-9)
- UCK1: (potential, p 5.33e-6)
- STOX2: (validated, p 5.64e-4)
- SLC35D4: (potential, p 5.58e-6)
- MPV17 (mitochondrial inner membrane protein MPV17): (potential, p 4.34e-6)
- CCT2: (potential, p 6.49e-6)
- PHKB: (potential, p 9.36e-6)
- CDIP1 (cell death inducing p53 target 1): (potential, p 2.61e-5)
- ANXA9 (annexin A9): (validated, p 1.11e-4)
- C9orf85: (validated, p 3.07e-4)
- ZFR: (potential, p 4.64e-8)
- COMMD1: (potential, p 9.41e-6)
- ZYG11B (zyg-11 family member B, cell cycle regulator): (potential, p 5.18e-8)
- GGCX: (potential, p 7.75e-4)
- RNASE4: (validated, p 1.02e-5)
- GLTPD2: (potential, p 6.99e-6)
- TRMT2B: (potential, p 3.97e-5)
- TMEM17: (potential, p 7.41e-4)
- KIF3B: (validated, p 5.77e-10)
- STXBP3: (potential, p 1.08e-5)
- SURF6: (potential, p 6.85e-4)
- TMEM174: (validated, p 5.78e-8)
- NPM1: (potential, p 1.58e-6)
- CYP4A22: (validated, p 2.14e-7)
- RESF1 (retroelement silencing factor 1): (potential, p 2.40e-4)
- USP47: (potential, p 3.13e-4)
- USP42: (potential, p 3.51e-4)
- MASP1: (validated, p 2.10e-6)
- TGIF2-RAB5IF: (potential, p 1.96e-4)
- SREK1IP1: (potential, p 2.81e-5)
- BRPF1: (potential, p 1.35e-4)
- FMNL3: (validated, p 3.50e-4)
- PAFAH1B1: (potential, p 6.98e-8)
- CAB39L: (potential, p 4.76e-10)
- CCPG1: (potential, p 1.35e-6)
- LATS2: (potential, p 4.53e-6)
- NIPSNAP3A (nipsnap homolog 3A): (potential, p 3.26e-6)
- PACSIN2: (validated, p 3.95e-7)
- CAMK1D: (potential, p 3.94e-4)
- APBB1: (validated, p 1.30e-8)
- SLC30A6: (potential, p 4.78e-4)
- BRPF3: (validated, p 4.96e-7)
- TMEM106B: (potential, p 2.45e-7)
- ANKRD17: (validated, p 1.29e-5)
- STIMATE: (potential, p 1.32e-4)
- MEN1: (potential, p 1.24e-4)
- SRP54: (potential, p 1.59e-7)
- SLC41A2: (potential, p 3.42e-5)
- LONRF1: (potential, p 6.26e-5)
- CDK8 (cyclin dependent kinase 8): (validated, p 2.53e-6)
- ZNF320: (potential, p 2.55e-5)
- ARHGAP28: (validated, p 2.08e-7)
- ANO6: (potential, p 2.41e-4)
- ZFYVE1: (validated, p 2.62e-8)
- HIRIP3: (potential, p 1.58e-5)
- FAM114A1: (potential, p 4.11e-4)
- ZZZ3: (potential, p 8.33e-8)
- GNA14: (validated, p 3.83e-12)
- PLEKHA1: (potential, p 8.36e-8)
- ZFP1: (potential, p 1.03e-8)
- ZNF585B: (potential, p 2.88e-4)
- GIT1: (potential, p 2.04e-5)
- TM7SF3: (potential, p 5.84e-9)
- CNNM2: (potential, p 6.68e-9)
- ACADSB: (validated, p 4.41e-11)
- NLE1: (potential, p 4.92e-4)
- ITGB1: (potential, p 4.33e-4)
- PWWP3B (PWWP domain containing 3B): (potential, p 5.12e-5)
- CDV3: (potential, p 5.56e-4)
- ENSG00000257767: (potential, p 1.13e-5)
- SLC22A2: (validated, p 5.58e-12)
- FOXF1: (validated, p 2.97e-4)
- ZNF664: (potential, p 5.84e-5)
- LDAH: (potential, p 1.18e-7)
- IFT122 (intraflagellar transport 122): (validated, p 2.53e-7)
- MTAP: (potential, p 1.22e-5)
- DDX21: (potential, p 1.49e-4)
- RTCB: (potential, p 1.26e-6)
- NDUFAF1: (potential, p 4.39e-4)
- NDUFS2: (potential, p 3.63e-8)
- ACBD3 (acyl-CoA binding domain containing 3): (potential, p 7.39e-5)
- PER2 (period circadian regulator 2): (potential, p 1.29e-5)
- DHODH: (potential, p 4.72e-5)
- ANP32E: (potential, p 5.48e-4)
- VAT1: (potential, p 3.10e-8)
- MAP2K4 (mitogen-activated protein kinase kinase 4): (potential, p 2.70e-7)
- GFOD2: (validated, p 9.22e-10)
- YES1: (potential, p 5.57e-6)
- NOL11: (potential, p 1.43e-5)
- HSD17B14: (potential, p 4.45e-4)
- ZNF214 (zinc finger protein 214): (potential, p 9.59e-6)
- TLR3 (toll like receptor 3): (validated, p 1.98e-11)
- RAB8B: (potential, p 2.95e-5)
- ENSG00000260342: (potential, p 1.36e-4)
- DNAJB6: (potential, p 9.88e-5)
- CABP1: (potential, p 1.50e-4)
- ZNF527: (potential, p 2.14e-4)
- FREM1: (potential, p 2.20e-6)
- RAVER2 (ribonucleoprotein, PTB binding 2): (validated, p 9.06e-12)
- SLC25A3: (potential, p 2.31e-5)
- ESPN: (validated, p 2.97e-5)
- ARL14EP: (validated, p 3.30e-6)
- MAIP1: (potential, p 3.27e-7)
- SFXN1: (potential, p 1.27e-7)
- ZCCHC7: (potential, p 1.75e-5)
- LYSMD1: (potential, p 9.86e-5)
- SOCS2: (validated, p 2.85e-9)
- PLCD1 (phospholipase C delta 1): (validated, p 6.78e-6)
- FMO4: (potential, p 3.04e-6)
- CSGALNACT1: (potential, p 1.30e-4)
- MICU1: (validated, p 1.32e-10)
- VANGL1 (VANGL planar cell polarity protein 1): (potential, p 4.47e-7)
- HCFC2: (potential, p 1.30e-7)
- ICE2: (potential, p 8.01e-8)
- PGAP2: (potential, p 6.36e-5)
- TMTC3: (potential, p 9.01e-6)
- KARS1: (potential, p 5.75e-4)
- AAR2: (potential, p 4.00e-6)
- COG5: (potential, p 1.00e-4)
- MGAT4A: (potential, p 4.38e-5)
- ATOH8 (atonal bHLH transcription factor 8): (potential, p 1.30e-9)
- GOLPH3L: (potential, p 1.75e-6)
- ATP5F1B: (potential, p 6.35e-8)
- PLA2G12A: (validated, p 1.39e-4)
- RAB29: (potential, p 5.87e-6)
- SLC12A9: (potential, p 2.67e-4)
- TAF1B: (potential, p 2.70e-6)
- EML2 (EMAP like 2): (potential, p 5.52e-4)
- TFIP11: (validated, p 3.36e-5)
- NHERF2: (validated, p 2.53e-7)
- CD1E: (potential, p 1.69e-5)
- UBE2E3: (potential, p 3.00e-4)
- CYLD: (potential, p 4.60e-4)
- ADD1: (validated, p 4.82e-8)
- ZMYM4: (potential, p 6.55e-4)
- GCLC: (potential, p 1.50e-7)
- CHD9: (potential, p 7.80e-7)
- TMEM107: (potential, p 1.97e-4)
- APIP: (potential, p 9.24e-7)
- PXMP2: (potential, p 1.87e-7)
- ZNF100 (zinc finger protein 100): (potential, p 4.69e-4)
- TCTN3: (potential, p 1.77e-8)
- HACL2: (potential, p 7.66e-15)
- ZNF407: (validated, p 1.53e-5)
- TATDN1: (potential, p 1.55e-4)
- NID1: (potential, p 5.45e-4)
- SLC6A18: (validated, p 7.46e-6)
- SF3A1: (validated, p 4.12e-8)
- ADAR: (potential, p 5.50e-7)
- SEC23A: (potential, p 6.89e-4)
- AMER1: (potential, p 2.77e-4)
- GNA12: (potential, p 1.09e-4)
- SERTAD2 (SERTA domain containing 2): (potential, p 1.16e-6)
- SNAPIN: (potential, p 8.39e-4)
- RTF2: (potential, p 1.80e-5)
- LDLRAD4: (validated, p 2.67e-6)
- MARF1: (validated, p 2.45e-7)
- DDX46 (DEAD-box helicase 46): (potential, p 1.81e-7)
- TSN (translin): (potential, p 3.81e-4)
- ACY1: (potential, p 1.02e-6)
- CTH: (potential, p 2.96e-4)
- ST3GAL6 (ST3 beta-galactoside alpha-2,3-sialyltransferase 6): (potential, p 1.14e-4)
- CNOT4 (CCR4-NOT transcription complex subunit 4): (potential, p 1.28e-6)
- UNC13B: (potential, p 4.58e-8)
- CROT: (potential, p 3.66e-7)
- ZNF646: (potential, p 6.79e-4)
- TM9SF1: (potential, p 6.83e-6)
- LPL: (validated, p 2.81e-6)
- LARP7: (validated, p 1.13e-5)
- MAP2K6: (potential, p 6.14e-4)
- MTRR (5-methyltetrahydrofolate-homocysteine methyltransferase reductase): (potential, p 1.32e-7)
- VIPAS39: (potential, p 1.72e-5)
- SMCR8: (potential, p 6.36e-6)
- RNASEL: (potential, p 4.31e-5)
- TOR1A: (potential, p 3.12e-5)
- SLC34A1: (potential, p 1.78e-6)
- KCNN3 (potassium calcium-activated channel subfamily N member 3): (validated, p 1.10e-8)
- KLHL23: (potential, p 7.96e-5)
- PTGER4: (potential, p 1.11e-4)
- SNX18: (potential, p 8.64e-8)
- FMO2: (potential, p 6.90e-5)
- LDAF1: (potential, p 4.98e-10)
- AKR1C3: (potential, p 8.42e-5)
- PXYLP1: (potential, p 1.79e-5)
- TMEM233: (validated, p 1.12e-4)
- ATRX: (potential, p 7.66e-5)
- CYB561D1: (potential, p 7.13e-7)
- ETS1: (validated, p 2.39e-6)
- BUD13: (potential, p 1.11e-5)
- CYP39A1: (potential, p 2.65e-4)
- UNC119B: (validated, p 7.13e-9)
- WIPI2: (potential, p 1.96e-5)
- TEX11: (potential, p 1.60e-5)
- GSPT2: (potential, p 4.18e-4)
- TIAL1: (potential, p 3.79e-4)
- TAF4: (potential, p 1.98e-5)
- LRRC58: (potential, p 2.99e-5)
- SNX25 (sorting nexin 25): (validated, p 2.61e-4)
- P2RY8: (validated, p 3.00e-10)
- IL17RB: (potential, p 2.03e-6)
- SLFN12: (potential, p 7.01e-4)
- CENPB: (potential, p 4.21e-4)
- TRUB1: (potential, p 5.66e-6)
- EXOC6B: (potential, p 2.61e-6)
- ARHGEF16: (potential, p 2.07e-7)
- SPOPL: (potential, p 4.76e-8)
- STARD13: (validated, p 9.47e-6)
- CLCN2 (chloride voltage-gated channel 2): (potential, p 4.90e-5)
- EEF1A1: (validated, p 5.22e-5)
- SLC2A9: (potential, p 2.15e-11)
- LYSET: (potential, p 1.24e-4)
- DDX39B: (potential, p 8.75e-5)
- CHD1: (validated, p 5.34e-5)
- USP1: (potential, p 1.04e-5)
- ACP1: (potential, p 2.83e-7)
- QARS1: (potential, p 1.16e-7)
- FHIP1B (FHF complex subunit HOOK interacting protein 1B): (potential, p 5.28e-6)
- LSS: (potential, p 8.38e-6)
- DNM2: (potential, p 1.55e-4)
- PER3: (potential, p 7.35e-7)
- GLS2: (validated, p 5.09e-6)
- GART (phosphoribosylglycinamide formyltransferase, phosphoribosylglycinamide synthetase, phosphoribosylaminoimidazole synthetase): (potential, p 3.72e-4)
- SLC22A5: (potential, p 3.39e-8)
- RNF5: (potential, p 1.91e-7)
- RAB4A: (potential, p 1.49e-5)
- HABP4: (validated, p 1.41e-9)
- RNF213: (potential, p 1.13e-4)
- WDR82 (WD repeat domain 82): (potential, p 1.49e-4)
- SPATA7: (potential, p 5.85e-10)
- CXXC4: (potential, p 6.90e-6)
- WDR54 (WD repeat domain 54): (potential, p 1.52e-5)
- ECHDC2: (potential, p 5.05e-7)
- ALDH1L1: (potential, p 2.78e-7)
- PDSS1: (potential, p 7.71e-4)
- NFS1: (potential, p 3.16e-7)
- FBXW5: (potential, p 1.88e-7)
- RLIM (ring finger protein, LIM domain interacting): (validated, p 5.50e-4)
- KIAA0319L: (potential, p 5.92e-6)
- ERI2 (ERI1 exoribonuclease family member 2): (potential, p 1.25e-4)
- AKAP19: (potential, p 3.07e-5)
- MAP3K13: (potential, p 1.34e-5)
- CNEP1R1: (potential, p 1.39e-4)
- NEK6: (potential, p 9.25e-5)
- SCFD2: (potential, p 1.61e-9)
- ENSG00000260537: (potential, p 9.71e-7)
- PCYOX1 (prenylcysteine oxidase 1): (potential, p 1.18e-8)
- C5AR2: (potential, p 2.48e-4)
- EXOC3 (exocyst complex component 3): (potential, p 3.68e-9)
- NUP188: (potential, p 6.59e-4)
- AFAP1: (potential, p 7.19e-4)
- TMEM220: (validated, p 4.30e-8)
- CD36: (potential, p 3.23e-5)
- ROCK2: (potential, p 6.61e-5)
- HECTD4: (validated, p 6.41e-5)
- WDR1: (potential, p 1.77e-6)
- HTRA2: (potential, p 3.18e-8)
- ANKIB1: (potential, p 8.50e-6)
- KIAA1191: (potential, p 1.19e-11)
- CCDC134: (potential, p 3.77e-6)
- GIPC2: (validated, p 1.58e-14)
- HMGCR: (potential, p 1.41e-4)
- MYO10: (potential, p 6.33e-4)
- PLGRKT: (potential, p 3.07e-4)
- ITM2C: (potential, p 2.16e-4)
- AVPR2: (potential, p 1.32e-4)
- AMIGO1: (potential, p 3.73e-7)
- TNFRSF19: (potential, p 5.39e-9)
- ABCG2: (validated, p 3.55e-15)
- ZNF622: (potential, p 6.75e-7)
- EPHX1: (validated, p 2.35e-4)
- COG7: (potential, p 4.47e-6)
- CLPB: (potential, p 1.45e-6)
- SCAF8: (potential, p 9.69e-5)
- ATP5F1C: (potential, p 1.25e-5)
- MRPS22: (potential, p 1.58e-5)
- ERICH1: (potential, p 1.14e-4)
- USP16: (potential, p 3.04e-5)
- CX3CL1: (validated, p 1.08e-8)
- CD1C (CD1c molecule): (potential, p 9.51e-5)
- YWHAH: (potential, p 2.37e-4)
- POLD3 (DNA polymerase delta 3, accessory subunit): (potential, p 7.07e-6)
- TRPV4: (potential, p 4.70e-6)
- IFT88: (validated, p 2.29e-9)
- EMCN: (validated, p 3.76e-13)
- CFAP91: (potential, p 3.37e-8)
- FBP1: (validated, p 1.81e-7)
- IMMT: (potential, p 1.39e-4)
- SQSTM1: (potential, p 8.99e-4)
- CUX1 (cut like homeobox 1): (potential, p 4.91e-5)
- AGA: (potential, p 2.24e-4)
- MAPK8: (potential, p 1.72e-6)
- DDRGK1: (potential, p 9.12e-4)
- ABCA2: (potential, p 1.25e-6)
- EPB41L4A: (potential, p 3.77e-7)
- OBI1: (validated, p 6.82e-4)
- SUCLG1: (potential, p 1.23e-7)
- BRINP1: (potential, p 9.85e-4)
- ZNF813 (zinc finger protein 813): (potential, p 5.03e-5)
- DCUN1D1 (defective in cullin neddylation 1 domain containing 1): (potential, p 8.70e-4)
- SPICE1: (potential, p 1.52e-4)
- MLH1: (potential, p 1.62e-7)
- ASTN2: (validated, p 9.13e-7)
- GLTP: (potential, p 7.47e-4)
- FAM114A2: (potential, p 2.07e-6)
- BRD3: (potential, p 2.53e-4)
- RUNX1T1: (validated, p 3.28e-5)
- COPS8: (potential, p 2.15e-8)
- FAM117B: (potential, p 6.88e-5)
- TAX1BP1 (Tax1 binding protein 1): (potential, p 7.50e-6)
- RSBN1: (validated, p 4.73e-7)
- AMN: (potential, p 3.82e-9)
- BCL2L13 (BCL2 like 13): (potential, p 1.51e-6)
- CLCN6: (validated, p 5.98e-5)
- AKR1A1: (potential, p 1.01e-4)
- KLF11: (potential, p 2.81e-7)
- PIGB: (potential, p 2.31e-6)
- CD302: (potential, p 2.78e-5)
- JAK2: (potential, p 1.07e-4)
- TBCA: (potential, p 4.54e-5)
- SRP9: (potential, p 8.08e-6)
- FRMD4A: (validated, p 7.81e-4)
- ECPAS: (potential, p 1.09e-8)
- XPA: (potential, p 5.85e-8)
- GXYLT1: (potential, p 6.86e-4)
- TMEM72: (potential, p 4.08e-5)
- PRMT2IP: (potential, p 2.42e-4)
- MUC20 (mucin 20, cell surface associated): (validated, p 2.73e-4)
- ATP8A1: (potential, p 1.17e-9)
- ABHD6: (validated, p 1.72e-8)
- MSI2 (musashi RNA binding protein 2): (potential, p 2.11e-4)
- EIF3A: (potential, p 5.51e-7)
- PDE4D: (potential, p 2.53e-8)
- TMEM128: (potential, p 1.14e-5)
- FIP1L1: (validated, p 8.27e-6)
- SFXN3: (potential, p 3.67e-5)
- CGNL1: (potential, p 2.83e-6)
- ATP2A3: (potential, p 8.67e-6)
- TBCCD1: (validated, p 4.32e-4)
- PDP2: (potential, p 5.24e-5)
- SEC62: (validated, p 3.93e-8)
- CNBP (CCHC-type zinc finger nucleic acid binding protein): (validated, p 6.48e-5)
- EGR1: (potential, p 2.64e-5)
- TARS3: (validated, p 3.81e-5)
- SCAMP1: (potential, p 3.41e-8)
- BBS2 (Bardet-Biedl syndrome 2): (potential, p 3.81e-5)
- APLF: (potential, p 3.16e-4)
- KLF3: (validated, p 1.79e-5)
- DHFR2: (potential, p 2.23e-8)
- ASAP2: (potential, p 5.17e-7)
- ODAD4: (potential, p 1.41e-4)
- SSPN: (validated, p 7.84e-4)
- TMEM101: (potential, p 8.44e-5)
- MRPL32: (potential, p 1.78e-9)
- ADCY9: (potential, p 3.63e-11)
- MRPL20: (potential, p 2.62e-4)
- SRSF8: (potential, p 1.05e-9)
- DAPK1: (potential, p 5.29e-6)
- EIF1: (potential, p 4.27e-7)
- NPNT: (potential, p 6.46e-7)
- DKK3: (validated, p 7.36e-5)
- LRSAM1: (potential, p 5.13e-8)
- SATB2: (potential, p 8.56e-8)
- SET: (potential, p 2.55e-6)
- EXOC1: (potential, p 1.12e-5)
- IL18R1: (potential, p 7.74e-7)
- SCARB1: (potential, p 2.95e-5)
- EHBP1: (potential, p 1.95e-7)
- CYP2J2: (validated, p 2.04e-6)
- ZNF181: (potential, p 2.87e-6)
- DPH6: (validated, p 1.89e-5)
- IFNLR1: (validated, p 2.25e-5)
- SMTNL2: (validated, p 1.69e-6)
- BLZF1 (basic leucine zipper nuclear factor 1): (potential, p 3.56e-6)
- SYNPO2: (potential, p 1.57e-4)
- RAMP2: (validated, p 5.19e-5)
- ZFP91: (potential, p 1.52e-6)
- LEO1: (validated, p 2.23e-6)
- BORCS8: (potential, p 6.73e-6)
- SERPINI1: (validated, p 8.55e-6)
- CCDC85A: (validated, p 1.66e-6)
- SIRAL1: (potential, p 7.39e-4)
- BRWD3: (potential, p 6.33e-4)
- TXNIP: (potential, p 6.87e-7)
- RNF183 (ring finger protein 183): (validated, p 8.60e-6)
- CDK20: (validated, p 8.86e-11)
- FGFBP2: (potential, p 3.02e-5)
- OGFRL1: (potential, p 3.44e-4)
- CDK5RAP2: (potential, p 1.56e-4)
- URGCP: (potential, p 4.68e-4)
- TMF1: (potential, p 4.82e-5)
- STAU1 (staufen double-stranded RNA binding protein 1): (potential, p 1.27e-7)
- TIMM8A (translocase of inner mitochondrial membrane 8A): (potential, p 1.20e-4)
- WDR83: (potential, p 2.20e-7)
- ZSCAN18: (validated, p 1.64e-6)
- CLIC4: (potential, p 2.33e-7)
- EIF4EBP3: (potential, p 3.73e-5)
- NOTCH2: (potential, p 7.88e-4)
- HS1BP3: (potential, p 4.61e-11)
- CTNNBL1: (potential, p 4.07e-4)
- MINK1: (potential, p 2.08e-5)
- SPNS2: (potential, p 1.07e-7)
- LZTR1: (potential, p 1.12e-4)
- MGAT2: (potential, p 1.02e-4)
- ABRAXAS2: (potential, p 7.55e-7)
- SNX29 (sorting nexin 29): (validated, p 1.29e-8)
- ZBTB39: (potential, p 4.85e-5)
- EIF2A: (potential, p 1.52e-8)
- EDN1: (validated, p 1.94e-5)
- VPS13B: (potential, p 4.70e-6)
- ACOX1: (potential, p 7.42e-10)
- PGM1: (potential, p 7.55e-4)
- ZSWIM5: (potential, p 6.06e-8)
- BLTP2: (potential, p 2.44e-4)
- CD81: (potential, p 4.91e-5)
- RAB40B: (potential, p 2.04e-7)
- KAT6B: (potential, p 3.37e-6)
- RAB14: (validated, p 1.12e-7)
- XYLB: (potential, p 9.34e-6)
- PRKAA1: (potential, p 1.15e-6)
- BST1: (potential, p 1.66e-5)
- PLA2G7: (potential, p 6.02e-4)
- MRPS18C: (validated, p 7.40e-8)
- TMEM8B: (potential, p 2.13e-7)
- MAN1A1: (potential, p 9.44e-6)
- SLC35E1: (potential, p 5.93e-4)
- INVS: (validated, p 4.48e-7)
- ZBTB40: (validated, p 1.39e-6)
- GNPDA1: (potential, p 5.43e-6)
- SPCS3: (potential, p 5.75e-4)
- SPEF1: (potential, p 2.66e-4)
- RNGTT: (potential, p 6.33e-5)
- MGST3: (potential, p 9.36e-5)
- MAPK10: (validated, p 4.39e-6)
- RAF1: (potential, p 2.76e-5)
- GPN2: (potential, p 6.55e-4)
- TRIM15: (potential, p 1.98e-5)
- CIAO1: (potential, p 2.25e-5)
- MGST2: (validated, p 2.25e-10)
- AS3MT: (potential, p 3.22e-4)
- MLLT10: (potential, p 2.22e-4)
- PDZRN3: (validated, p 5.28e-8)
- KDELR2: (potential, p 4.30e-4)
- HADH: (potential, p 6.62e-13)
- HLA-DPB1: (potential, p 4.84e-4)
- CWF19L2: (validated, p 9.33e-7)
- PRKN: (potential, p 4.21e-7)
- CAP1: (potential, p 3.69e-8)
- NDUFV1: (potential, p 1.15e-8)
- STAP2: (potential, p 6.59e-5)
- PIGP: (potential, p 3.09e-5)
- GABARAPL2: (potential, p 2.62e-7)
- HSPA4: (potential, p 2.28e-5)
- NGDN: (potential, p 6.42e-7)
- GFM2: (potential, p 2.22e-7)
- JUN: (potential, p 3.22e-4)
- SF1: (potential, p 2.74e-5)
- MYO6: (validated, p 2.23e-12)
- MRPS18B: (validated, p 8.26e-12)
- SALL1: (validated, p 3.05e-10)
- ERCC6L2: (potential, p 8.09e-6)
- DSC2: (potential, p 3.24e-4)
- ACP5: (potential, p 4.83e-5)
- TMED4: (potential, p 5.58e-7)
- SRSF7: (potential, p 3.43e-5)
- KLHL26: (potential, p 1.42e-4)
- AGMAT: (validated, p 5.17e-6)
- INTS2: (potential, p 3.35e-5)
- BCR: (validated, p 5.86e-10)
- SELENOW: (potential, p 4.05e-4)
- PACS2: (potential, p 2.64e-6)
- ZBTB42: (potential, p 9.15e-6)
- TBC1D1: (validated, p 4.38e-8)
- ZFP2: (validated, p 9.23e-5)
- LRRC27: (potential, p 2.92e-4)
- AMT: (potential, p 2.84e-8)
- MARVELD2: (validated, p 1.21e-8)
- TNFSF12: (potential, p 1.58e-4)
- ALG13: (potential, p 1.39e-4)
- SH2D4A: (potential, p 3.90e-6)
- DISC1: (potential, p 9.81e-5)
- DDX28: (potential, p 2.07e-4)
- TRMT44: (validated, p 7.29e-5)
- SUN2: (potential, p 8.60e-5)
- SLC30A1: (potential, p 5.14e-6)
- EEF2: (potential, p 2.48e-4)
- CFDP1: (potential, p 1.71e-5)
- MRPL39: (potential, p 2.39e-5)
- PSMA6: (potential, p 7.65e-4)
- UBXN2B: (potential, p 1.24e-5)
- KRABD5: (potential, p 9.92e-4)
- ZNF185: (potential, p 9.35e-4)
- HSD11B2: (potential, p 4.94e-6)
- SYF2: (validated, p 1.09e-7)
- DYNC2I1: (potential, p 5.24e-4)
- ACTR8: (potential, p 3.12e-7)
- CLMN: (validated, p 1.95e-7)
- PGM2: (potential, p 2.91e-7)
- TDRD7: (potential, p 1.18e-9)
- UBAC2: (potential, p 5.45e-9)
- INAVA: (potential, p 1.50e-6)
- PTER: (potential, p 5.49e-9)
- OXSR1: (potential, p 7.65e-6)
- HS3ST3B1: (potential, p 3.58e-4)
- PHYHIPL: (potential, p 1.42e-8)
- DNAI4: (potential, p 7.55e-9)
- SENP3: (potential, p 4.06e-4)
- SLC40A1: (validated, p 1.92e-12)
- PIGG (phosphatidylinositol glycan anchor biosynthesis class G (EMM blood group)): (potential, p 1.08e-5)
- ANKS1A: (potential, p 3.11e-5)
- SARS1: (validated, p 9.53e-6)
- ARMC10: (potential, p 4.45e-8)
- MYRIP: (potential, p 2.59e-9)
- EDNRB: (validated, p 7.14e-12)
- CLEC3B: (validated, p 1.10e-6)
- B4GALT6: (potential, p 2.45e-6)
- SUGT1: (potential, p 6.91e-7)
- RPRD2: (validated, p 4.33e-9)
- CCN1: (potential, p 5.59e-5)
- CPEB3: (validated, p 3.41e-5)

Gene class: Favorable prognostic genes in Kidney Renal Clear Cell Carcinoma (TCGA)
